Relations of Homo sapiens NIPAL3 in MSigDB transcription factor motif sets, through Pathway Commons

NIPAL3 has its expression controlled by ELF1; ETS1; ETV4; GABPA; GABPB2; GCM1; GFI1; HNF1A; LEF1; TCF3; TCF4.